# vesicle transport along actin filament

Organism: Caenorhabditis elegans
Source: Gene Ontology annotations
Aspect: biological process
Evidence codes: IDA direct assay

Movement of a vesicle along an actin filament, mediated by motor proteins.

Genes annotated directly (1):
- jnk-1 (Stress-activated protein kinase jnk-1): involved in, IDA PMID:10393177

Identifier: GO:0030050
Parent terms: is a actin filament-based movement; is a actin filament-based transport; is a vesicle cytoskeletal trafficking
